Organism: Homo sapiens
Source: Enrichr library lncHUB lncRNA Co-Expression
Set type: genes whose expression correlates most with the named gene across public RNA-seq samples
Resource: https://amp.pharm.mssm.edu/lnchub/

Genes (100):
GDF1, GPM6A, CERS1, QKI, KCNJ10, TTYH1, PPP2R2B, PCDHGB3, FYN, PCYT1B, B3GAT1, PCDHGC4, DTNA, RND2, RFTN2, RFX4, SLC1A3, HEPN1, FMN2, SALL2, TSC22D4, NTRK3, BAALC, IL17D, ZCCHC24,
NIM1K, PCDHGB4, MLC1, PCDHGC5, PCDHGA6, SNN, CLIP3, GPM6B, PEA15, PCDHGA12, GRIA3, NLGN2, SYT11, PCDHGC3, PCDHGB6, DPYSL2, SCD5, DCLK2, CTNND2, MTSS2, JAM2, PCDHGA8, KIF1B, PCDHGA7, ATP1B2,
CACNG7, PCDHGA3, BBS2, FEZ1, NDRG2, SLCO1C1, ADCY2, WASF3, APBA2, PCDHGA11, ATP1A2, FAM168A, IQCK, PCDHGA2, DPYSL3, ATP6V1G2, TMOD2, DENND5A, CNRIP1, PCDHGA10, RAB41, GFAP, NR2F1, GPRC5B, LSAMP,
PCDHGA9, BMERB1, GRIK4, LIX1, NACC2, PCDHGB1, APC2, PCDHGB7, CDH20, PCDHGA1, MIR9-1HG, NCAM1, PCDHGA5, VXN, PCDHGA4, DNAJC18, PCDHGB2, PCDHGB5, CDH10, POU6F1, APC, SPARCL1, NRXN1, THRA, HEPACAM

Gene list: NR2F1-AS1
